Organism: Homo sapiens
Source: Enrichr library Epigenomics Roadmap HM ChIP-seq
Set type: genes marked by a histone modification in a cell type, from ChIP-seq
Resource: http://www.roadmapepigenomics.org/

Genes (47):
OR2L8, KCNU1, OR1F2P, MAN2A1, BAAT, TPTE, KDM3A, HGF, OR2F2, OR10H4, PCDHGA10, OR10AD1, CD36, XIAP, SEL1L2, RNF133, CAPZA3, ARHGAP39, PGK2, BIRC8, PLCZ1, FANK1, OR5D14, PCDHB11, NOS3,
FRG1, PCDHGA11, OR2L5, OR2L3, PCDHB3, OR10H3, MIR551B, PCDHB5, ARPP21, ASB2, KIF2B, LUZP2, OR1F1, OR9G1, MIR9-2, PCDHB12, OR2L2, TRIM44, TPTE2, ELFN1, FLRT3, EIF5A2

Gene set: H3K9me3 CD4 Memory Primary Cells
